InterPro Predicted Protein Domain Annotations
Organism: Homo sapiens
Source: Harmonizome
Protein domains predicted for gene products based on sequence similarity to known domain signatures

NPLOC4 (Nuclear pore localisation protein Npl4, ubiquitin-like domain)
TACO1 (Integrase, N-terminal zinc-binding domain-like)
SOX9 (Transcription factor SOX-9)
HAO1, HAO2 (FMN-dependent alpha-hydroxy acid dehydrogenase, active site)
MRPS24 (28S ribosomal protein S24)
KCNJ13 (Inward rectifier potassium channel 13)
WNT5B (Wnt-5b protein)
ILF2, OAS1, OAS2, OAS3, OASL (2-5-oligoadenylate synthetase, N-terminal)
DVL2 (Dishevelled-2)
LCA5, LCA5L (Lebercilin domain)
PTRH1 (Peptidyl-tRNA hydrolase)
MCPH1 (Microcephalin-like)
GLP1R (GPCR, family 2, glucagon-like peptide-1 receptor)
FGA (Fibrinogen alpha C domain)
COQ10A, COQ10B (Streptomyces cyclase/dehydrase)
RBL2 (Retinoblastoma-like protein 2)
THUMPD2, THUMPD3, TRMT11 (Putative RNA methylase domain)
JPT1 (Hematological and neurological expressed 1 protein)
APLP1, APLP2, APP (Amyloidogenic glycoprotein, extracellular)
MRPS15 (Ribosomal protein S15, bacterial-type)
SCN10A (Voltage gated sodium channel, alpha-10 subunit)
MMP15 (Matrix metalloproteinase-15)
FMNL3 (Formin-like protein 3)
SGCZ (Zeta-sarcoglycan)
RCL1, RTCA (RNA 3'-terminal phosphate cyclase, insert domain)
MRPS14, RPS29 (Ribosomal protein S14)
UCKL1 (Uridine-cytidine kinase-like 1)
CASQ1, CASQ2 (Calsequestrin, conserved site)
OTUB1, OTUB2 (Ubiquitin thioesterase Otubain)
GTF2E1 (Transcription factor TFE/TFIIEalpha HTH domain)
